developmental and epileptic encephalopathy 83
Xenopus tropicalis, Alliance of Genome Resources disease annotations

A developmental and epileptic encephalopathy characterized by onset in the first days or months of life of frequent, usually refractory, seizures and profoundly impaired development that has material basis in homozygous or compound heterozygous mutation in the UGP2 gene on chromosome 2p15.

Identifier: DOID:0112218
Synonyms: Barakat-Perenthaler syndrome; DEE83; early infantile epileptic encephalopathy 83; EIEE83
Parent terms: is a early infantile epileptic encephalopathy; is a autosomal recessive disease; is a developmental and epileptic encephalopathy
Evidence codes: IEA electronic annotation

Associated genes (1):
- ugp2 (UDP-glucose pyrophosphorylase 2): implicated via orthology, IEA based on UGP2 (Hsa)
